gland development
Mus musculus, miEAA, miRPathDB GO Biological process mature

microRNAs (9):
mmu-miR-501-5p, mmu-miR-1905, mmu-miR-582-5p, mmu-miR-135a-5p, mmu-miR-142a-5p, mmu-miR-34b-3p, mmu-miR-653-5p, mmu-miR-135b-5p, mmu-miR-1936
